Gene list: PMC8438179-DataSheet2.xlsx-WFA Up NeuroCoV Vs IIH DCMeta-Unnamed 1
Species: Homo sapiens
Database: Enrichr library Rummagene signatures
Study: PMC8438179
Set type: gene sets mined from supplementary tables of open-access papers
Resource: https://rummagene.com/

Labelled up (15):
- EDF1 (endothelial differentiation related factor 1)
- NUP62 (nucleoporin 62)
- BCL2 (BCL2 apoptosis regulator)
- PPIB (peptidylprolyl isomerase B)
- HLA-DQB1 (major histocompatibility complex, class II, DQ beta 1)
- TSPO (translocator protein)
- ATP6V1F (ATPase H+ transporting V1 subunit F)
- FLOT1 (flotillin 1)
- PAFAH1B3 (platelet activating factor acetylhydrolase 1b catalytic subunit 3)
- GSTP1 (glutathione S-transferase pi 1)
- FDX1 (ferredoxin 1)
- HLA-DQB2 (major histocompatibility complex, class II, DQ beta 2)
- S100A10 (S100 calcium binding protein A10)
- IGFBP7 (insulin like growth factor binding protein 7)
- SERPINA1 (serpin family A member 1)
